M1 microglial cell, Brain
Mus musculus, CellMarker 2.0

Papers: Transiently proliferating perivascular microglia harbor M1 type and precede cerebrovascular changes in a chronic hypertension model. Journal of neuroinflammation 2019 (PMID 30971251)
Tissue: Brain
Condition: normal

Marker genes (1):
- Nos2 (nitric oxide synthase 2, inducible): reported as iNOS; experiment (PMID 30971251)
